GO term: voltage-gated potassium channel complex
Species: Mus musculus
Database: Gene Ontology annotations
Description: A protein complex that forms a transmembrane channel through which potassium ions may cross a cell membrane in response to changes in membrane potential.
Identifier: GO:0008076
Synonyms: voltage gated potassium channel complex; voltage-dependent potassium channel complex; voltage-sensitive potassium channel complex
Parent terms: is a potassium channel complex; is a plasma membrane protein complex
Child terms with annotated genes: Kv4.2-KChIP2 channel complex (2); Kv4.3-KChIP1 channel complex (2); HCN channel complex (4); inward rectifier potassium channel complex (6)
Aspect: cellular component
Evidence codes: IBA biological aspect of ancestor; IC inferred by curator; IDA direct assay; IEA electronic annotation; IGI genetic interaction; IPI physical interaction; ISO sequence orthology; ISS sequence or structural similarity

Genes annotated directly (50):
- Kcnh1 (potassium voltage-gated channel, subfamily H (eag-related), member 1): part of, ISS; IBA; ISO
- Kcne1 (potassium voltage-gated channel, Isk-related subfamily, member 1): colocalizes with, ISS; ISO | part of, IPI PMID:8900282; IBA; ISO; IEA
- Kcnd3 (potassium voltage-gated channel, Shal-related family, member 3): part of, IDA PMID:8831489; IEA; IBA; ISO
- Kcns1 (K+ voltage-gated channel, subfamily S, 1): part of, IDA PMID:9305895; IEA; ISS; IBA; 1 more
- Kcnmb4 (potassium large conductance calcium-activated channel, subfamily M, beta member 4): part of, IGI with Kcnma1 PMID:12388098; ISS; IBA; IEA; 1 more
- Kcnb1 (potassium voltage gated channel, Shab-related subfamily, member 1): part of, IDA PMID:22056818; IEA; ISS; IBA; 1 more
- Kcnip1 (Kv channel-interacting protein 1): part of, IDA PMID:19713751; IBA; IEA; ISO
- Cttn (cortactin): colocalizes with, IDA PMID:17959782; IEA; ISO | part of, ISO
- Kcnq3 (potassium voltage-gated channel, subfamily Q, member 3): part of, IGI with Kcnq2 PMID:12223552; ISS; IBA; ISO; 1 more
- Sumo1 (small ubiquitin-like modifier 1): colocalizes with, ISO
- Akap9 (A kinase anchor protein 9): part of, ISO
- Kcnd1 (potassium voltage-gated channel, Shal-related family, member 1): part of, IDA PMID:19713751; IEA; IBA
- Kcnq2 (potassium voltage-gated channel, subfamily Q, member 2): part of, IGI with Kcnq3 PMID:12223552; ISS; IBA; ISO
- Lrrc55 (leucine rich repeat containing 55): part of, IBA; ISO
- Kcnab3 (potassium voltage-gated channel, shaker-related subfamily, beta member 3): part of, IBA
- Kcnma1 (potassium large conductance calcium-activated channel, subfamily M, alpha member 1): part of, IGI with Kcnmb1 PMID:12388098; IGI with Kcnmb4 PMID:12388098; ISO
- Kcne3 (potassium voltage-gated channel, Isk-related subfamily, gene 3): colocalizes with, ISS; IEA; ISO | part of, IBA; ISO; ISS PMID:10219239
- Lrrc26 (leucine rich repeat containing 26): part of, ISS; IBA; IEA; ISO
- Kcnk2 (potassium channel, subfamily K, member 2): part of, IDA PMID:11560940
- Kcnq1 (potassium voltage-gated channel, subfamily Q, member 1): part of, IDA PMID:24595108; IPI PMID:8900282; IEA; IBA; 1 more
- Cntnap2 (contactin associated protein-like 2): colocalizes with, IDA PMID:11567047 | part of, ISO
- Kcng4 (potassium voltage-gated channel, subfamily G, member 4): part of, IEA; ISS; IBA
- Kcnmb1 (potassium large conductance calcium-activated channel, subfamily M, beta member 1): part of, IGI with Kcnma1 PMID:12388098; IBA
- Kcnq5 (potassium voltage-gated channel, subfamily Q, member 5): part of, ISS; IBA; IEA; ISO
- Dpp10 (dipeptidylpeptidase 10): part of, IDA PMID:19713751; IBA; ISO
- Kcnip2 (Kv channel-interacting protein 2): part of, IDA PMID:19713751; IDA PMID:20943905; IBA; ISO; 1 more
- Kcnip4 (Kv channel interacting protein 4): part of, IDA PMID:19713751; IDA PMID:20943905; ISS; IBA; 2 more
- Dpp6 (dipeptidylpeptidase 6): part of, IDA PMID:19713751; IBA; ISO
- Kcnj2 (potassium inwardly-rectifying channel, subfamily J, member 2): part of, IEA; ISO
- Kcnj3 (potassium inwardly-rectifying channel, subfamily J, member 3): part of, IEA; ISO
- Kcnq4 (potassium voltage-gated channel, subfamily Q, member 4): part of, IBA
- Kcns2 (K+ voltage-gated channel, subfamily S, 2): part of, IDA PMID:9305895; IEA; IBA
- Kcna2 (potassium voltage-gated channel, shaker-related subfamily, member 2): part of, IDA PMID:12975355; IEA; IBA; ISO
- Kcnh2 (potassium voltage-gated channel, subfamily H (eag-related), member 2): part of, ISO
- Kcnd2 (potassium voltage-gated channel, Shal-related family, member 2): part of, IDA PMID:19713751; IEA; IBA; ISO
- Slc5a3 (solute carrier family 5 (inositol transporters), member 3): part of, IDA PMID:24595108
- Kcna1 (potassium voltage-gated channel, shaker-related subfamily, member 1): part of, IDA PMID:8361541; IEA; IBA; ISO
- Stx1a (syntaxin 1A (brain)): colocalizes with, ISS; IEA | part of, ISO
- Amigo1 (adhesion molecule with Ig like domain 1): colocalizes with, IDA PMID:22056818; IBA
- Kcng3 (potassium voltage-gated channel, subfamily G, member 3): part of, IEA; ISS; IBA
- Kcnab1 (potassium voltage-gated channel, shaker-related subfamily, beta member 1): part of, IC (part of heart ventricle) PMID:15662035; IBA; ISO; IEA
- Kcnip3 (Kv channel interacting protein 3, calsenilin): part of, IDA PMID:19713751; IDA PMID:20943905; IBA; IEA
- Calm2 (calmodulin 2): part of, IGI with Calm3 PMID:12223552; IGI with Calm1 PMID:12223552
- Lrrc38 (leucine rich repeat containing 38): part of, IBA; ISO
- Calm3 (calmodulin 3): part of, IGI with Calm2 PMID:12223552; IGI with Calm1 PMID:12223552
- Kcne4 (potassium voltage-gated channel, Isk-related subfamily, gene 4): part of, IBA; ISS PMID:10219239
- Kcnj5 (potassium inwardly-rectifying channel, subfamily J, member 5): part of, IEA; ISO
- Kcnh5 (potassium voltage-gated channel, subfamily H (eag-related), member 5): part of, ISS; IBA; IEA; ISO
- Kcne2 (potassium voltage-gated channel, Isk-related subfamily, gene 2): colocalizes with, ISS; ISO | part of, IDA PMID:24595108; IBA; ISO
- Calm1 (calmodulin 1): part of, IGI with Calm3 PMID:12223552; IGI with Calm2 PMID:12223552

Genes annotated directly: part of, IBA; IEA; ISO (5):
- Kcnab2 (potassium voltage-gated channel, shaker-related subfamily, beta member 2)
- Kcne5 (potassium voltage-gated channel subfamily E regulatory subunit 5)
- Kcnmb2 (potassium large conductance calcium-activated channel, subfamily M, beta member 2)
- Kcnmb3 (potassium large conductance calcium-activated channel, subfamily M, beta member 3)
- Lrrc52 (leucine rich repeat containing 52)

Genes annotated directly: part of, IEA; IBA (8):
Kcna10, Kcna3, Kcna7, Kcnc4, Kcnv1, Kcng2, Kcns3, Kcnv2

Genes annotated directly: colocalizes with, ISS | part of, ISO (4):
- Vamp2 (vesicle-associated membrane protein 2)
- Dlg2 (discs large MAGUK scaffold protein 2)
- Dlg4 (discs large MAGUK scaffold protein 4)
- Snap25 (synaptosomal-associated protein 25)

Genes annotated directly: part of, IEA; ISS; IBA; ISO (9):
Kcna6 Kcna5 Kcnc3 Kcng1 Kcnb2 Kcnf1 Kcnc1 Kcna4 Kcnc2

Further genes annotated to more specific terms (7):
- Hcn1 (hyperpolarization activated cyclic nucleotide gated potassium channel 1)
- Hcn3 (hyperpolarization-activated, cyclic nucleotide-gated K+ 3)
- Kcnk1 (potassium channel, subfamily K, member 1)
- Hcn4 (hyperpolarization-activated, cyclic nucleotide-gated K+ 4)
- Hcn2 (hyperpolarization-activated, cyclic nucleotide-gated K+ 2)
- Kcnj6 (potassium inwardly-rectifying channel, subfamily J, member 6)
- Kcnj9 (potassium inwardly-rectifying channel, subfamily J, member 9)
